Organism: Sus scrofa
Source: Gene Ontology annotations
Aspect: cellular component
Evidence codes: IBA biological aspect of ancestor

Genes annotated directly (1):
- SEC63: part of, IBA

GO term: Sec62/Sec63 complex
A protein complex involved in the posttranslational targeting of proteins to the ER. In yeast, it is a tetrameric complex consisting of Sec62p, Sec63p, Sec71p and Sec72p.
Identifier: GO:0031207
Synonyms: ER protein translocation subcomplex; Sec62/63 complex
Parent terms: is a membrane protein complex; is a endoplasmic reticulum protein-containing complex; part of endoplasmic reticulum Sec complex
